terpene biosynthetic process
Dictyostelium discoideum, Gene Ontology annotations

The chemical reactions and pathways resulting in the formation of terpenes, any of a large group of hydrocarbons made up of isoprene units.

Identifier: GO:0046246
Synonyms: terpene anabolism; terpene biosynthesis; terpene formation; terpene synthesis
Parent terms: is a isoprenoid biosynthetic process; is a terpene metabolic process; is a hydrocarbon biosynthetic process
Aspect: biological process
Evidence codes: IEA electronic annotation

Genes annotated directly (1):
- DDB_G0291450 (hypothetical protein): involved in, IEA
